Organism: Mus musculus
Source: Mouse Genome Informatics, Mammalian Phenotype annotations of single-gene genotypes

Genes whose perturbation gives this phenotype (3):
- Bpnt1 (3'(2'), 5'-bisphosphate nucleotidase 1): Bpnt1<tm1Yrk>/Bpnt1<tm1Yrk> PMID:23479625
- Ces1g (carboxylesterase 1G): Ces1g<tm1Reli>/Ces1g<tm1Reli> PMID:22806626
- Osbpl8 (oxysterol binding protein-like 8): Osbpl8<Gt(DD0748)Wtsi>/Osbpl8<Gt(DD0748)Wtsi> PMID:23554939

Phenotype: abnormal circulating apolipoprotein E level
anomaly in the amount in the blood of a protein that is frequently a component of a VLDL, HDL, and chylomicron complexes, and functions in cholesterol transport
Identifier: MP:0010333
Synonyms: abnormal circulating ApoE level
Parent terms: is a abnormal circulating apolipoprotein level
